# hyperhomocysteinemia

Organism: Mus musculus
Source: Rat Genome Database disease ontology annotations
Evidence codes: IAGP association of genotype and phenotype; IEP expression pattern; ISO sequence orthology

An amino acid metabolic disorder that involves an abnormally large level of homocysteine in the blood.

Genes annotated directly (40):
- Agt (angiotensinogen): ISO from CTD PMID:24386282
- Ahcy (S-adenosylhomocysteine hydrolase): ISO PMID:12208805
- Apoe (apolipoprotein E): treatment, ISO PMID:22762542
- Atp1a1 (ATPase, Na+/K+ transporting, alpha 1 polypeptide): ISO PMID:23467881
- Atp1a2 (ATPase, Na+/K+ transporting, alpha 2 polypeptide): ISO PMID:23467881
- Bche (butyrylcholinesterase): ISO PMID:16442260
- Casp1 (caspase 1): ISO from CTD PMID:22647887
- Cbs (cystathionine beta-synthase): IAGP from MouseDO; ISO PMID:16636197; ISO from CTD PMID:17292331 | susceptibility, ISO PMID:10704624
- Ccl2 (C-C motif chemokine ligand 2): ISO PMID:17977907
- Cxcl1 (C-X-C motif chemokine ligand 1): ISO PMID:11950713
- Cxcl3 (C-X-C motif chemokine ligand 3): ISO PMID:11950713
- Cxcl5 (C-X-C motif chemokine ligand 5): ISO PMID:11950713
- Des (desmin): ISO from CTD PMID:20116427
- Dyrk1a (dual-specificity tyrosine phosphorylation regulated kinase 1a): ISO PMID:19906449
- Ece1 (endothelin converting enzyme 1): ISO PMID:19371338
- Ednra (endothelin receptor type A): ISO PMID:19371338
- F10 (coagulation factor X): treatment, ISO PMID:16046705
- F12 (coagulation factor XII (Hageman factor)): treatment, ISO PMID:16046705
- F2 (coagulation factor II): treatment, ISO PMID:16046705
- F8 (coagulation factor VIII): ISO PMID:16046705
- G6pdx (glucose-6-phosphate dehydrogenase X-linked): ISO PMID:21717134
- Gnmt (glycine N-methyltransferase): ISO from CTD PMID:16317120
- Gpx1 (glutathione peroxidase 1): treatment, ISO PMID:24563435
- Gria1 (glutamate receptor, ionotropic, AMPA1 (alpha 1)): treatment, ISO PMID:25457025
- Grin2a (glutamate receptor, ionotropic, NMDA2A (epsilon 1)): treatment, ISO PMID:25457025
- Grin2b (glutamate receptor, ionotropic, NMDA2B (epsilon 2)): treatment, ISO PMID:25457025
- Icam1 (intercellular adhesion molecule 1): ISO PMID:20871618
- Il1b (interleukin 1 beta): IEP PMID:22647887
- Mmp9 (matrix metallopeptidase 9): treatment, IEP PMID:24739303
- Mthfr (methylenetetrahydrofolate reductase): ISO from CTD PMID:10459572; ISO PMID:10679944 | treatment, ISO PMID:12471611
- Mtr (5-methyltetrahydrofolate-homocysteine methyltransferase): ISO PMID:12068375
- Mtrr (5-methyltetrahydrofolate-homocysteine methyltransferase reductase): ISO from CTD PMID:16575899
- Ngf (nerve growth factor): ISO PMID:21044172
- Nppb (natriuretic peptide type B): ISO PMID:17303690
- Pon1 (paraoxonase 1): ISO from CTD PMID:17292331
- Pycard (PYD and CARD domain containing): ISO from CTD PMID:22647887
- Slc46a1 (solute carrier family 46, member 1): ISO from CTD PMID:19204075
- Sod2 (superoxide dismutase 2, mitochondrial): treatment, ISO PMID:24563435
- Timp1 (tissue inhibitor of metalloproteinase 1): treatment, IEP PMID:24739303
- Tnf (tumor necrosis factor): ISO from CTD PMID:12615666

Further genes annotated to more specific terms (17):
- Abcd4 (ATP-binding cassette, sub-family D member 4)
- Cth (cystathionine gamma lyase)
- Fbn1 (fibrillin 1)
- Gfap (glial fibrillary acidic protein)
- Hcfc1 (host cell factor C1)
- Krtap10-23 (keratin associated protein 10-23)
- Lmbrd1 (LMBR1 domain containing 1)
- Mmachc (methylmalonic aciduria cblC type, with homocystinuria)
- Mmadhc (methylmalonic aciduria (cobalamin deficiency) cblD type, with homocystinuria)
- Per3 (period circadian clock 3)
- Pkhd1 (polycystic kidney and hepatic disease 1)
- Polg (polymerase (DNA directed), gamma)
- Prdx1 (peroxiredoxin 1)
- Snrnp200 (small nuclear ribonucleoprotein 200 (U5))
- Tbce (tubulin-specific chaperone E)
- Thap11 (THAP domain containing 11)
- Tsen54 (tRNA splicing endonuclease subunit 54)

Identifier: DOID:9279
Synonyms: homocysteinemia; homocysteine, total plasma, elevated; hyperhomocysteinaemia; hyperhomocysteinemias
Parent terms: is a Vitamin B Deficiency; is a Malabsorption Syndromes; is a amino acid metabolic disorder
Child terms with annotated genes: cystathioninuria (1); homocystinuria (20)
